Kinase: MAP3K14 (mitogen-activated protein kinase kinase kinase 14)
Organism: Homo sapiens
Source: KEA3, HIPPIE library
Content: binding partners from HIPPIE

Interacting proteins (127):
- HSP90AB1 (heat shock protein 90 alpha family class B member 1)
- RPL10L (ribosomal protein L10 like)
- HSPA5 (heat shock protein family A (Hsp70) member 5)
- BIRC2 (baculoviral IAP repeat containing 2)
- ZFP91 (ZFP91 zinc finger protein, atypical E3 ubiquitin ligase)
- TRAF3 (TNF receptor associated factor 3)
- C1QBP (complement C1q binding protein)
- RPL7 (ribosomal protein L7)
- CASP8 (caspase 8)
- RRP12 (ribosomal RNA processing 12 homolog)
- HSPA8 (heat shock protein family A (Hsp70) member 8)
- RPS3A (ribosomal protein S3A)
- RPL8 (ribosomal protein L8)
- IKBKB (inhibitor of nuclear factor kappa B kinase subunit beta)
- YBX1 (Y-box binding protein 1)
- HNRNPM (heterogeneous nuclear ribonucleoprotein M)
- RAP1B (RAP1B, member of RAS oncogene family)
- RPL9 (ribosomal protein L9)
- TRAF1 (TNF receptor associated factor 1)
- CFLAR (CASP8 and FADD like apoptosis regulator)
- ALPL (alkaline phosphatase, biomineralization associated)
- RPS12 (ribosomal protein S12)
- RPS16 (ribosomal protein S16)
- RPL22 (ribosomal protein L22)
- RPLP2 (ribosomal protein lateral stalk subunit P2)
- RUVBL2 (RuvB like AAA ATPase 2)
- IARS1 (isoleucyl-tRNA synthetase 1)
- SLC9A1 (solute carrier family 9 member A1)
- HSPA6 (heat shock protein family A (Hsp70) member 6)
- RPL18 (ribosomal protein L18)
- ILF2 (interleukin enhancer binding factor 2)
- PICALM (phosphatidylinositol binding clathrin assembly protein)
- TSR1 (TSR1 ribosome maturation factor)
- FAU (FAU ubiquitin like and ribosomal protein S30 fusion)
- GRB14 (growth factor receptor bound protein 14)
- IKBKG (inhibitor of nuclear factor kappa B kinase regulatory subunit gamma)
- RPS5 (ribosomal protein S5)
- GRWD1 (glutamate rich WD repeat containing 1)
- RPL11 (ribosomal protein L11)
- CASP3 (caspase 3)
- H1-4 (H1.4 linker histone, cluster member)
- CAD (carbamoyl-phosphate synthetase 2, aspartate transcarbamylase, and dihydroorotase)
- SFPQ (splicing factor proline and glutamine rich)
- DHX9 (DExH-box helicase 9)
- TUBB2B (tubulin beta 2B class IIb)
- MAP3K14 (mitogen-activated protein kinase kinase kinase 14)
- MYBBP1A (MYB binding protein 1a)
- RPL32 (ribosomal protein L32)
- PABPC1 (poly(A) binding protein cytoplasmic 1)
- ATP5F1A (ATP synthase F1 subunit alpha)
- TRAF2 (TNF receptor associated factor 2)
- TIMM50 (translocase of inner mitochondrial membrane 50)
- EEF1A1 (eukaryotic translation elongation factor 1 alpha 1)
- EDAR (ectodysplasin A receptor)
- EPRS1 (glutamyl-prolyl-tRNA synthetase 1)
- RPS23 (ribosomal protein S23)
- RPL35 (ribosomal protein L35)
- STAU1 (staufen double-stranded RNA binding protein 1)
- ACTG1 (actin gamma 1)
- HNRNPA1 (heterogeneous nuclear ribonucleoprotein A1)
- SSB (small RNA binding exonuclease protection factor La)
- RPL27A (ribosomal protein L27a)
- DDX21 (DExD-box helicase 21)
- RPS4X (ribosomal protein S4 X-linked)
- RPS20 (ribosomal protein S20)
- RPL27 (ribosomal protein L27)
- ELP1 (elongator acetyltransferase complex subunit 1)
- IL1R1 (interleukin 1 receptor type 1)
- GRB7 (growth factor receptor bound protein 7)
- GLUD1 (glutamate dehydrogenase 1)
- RPL30 (ribosomal protein L30)
- CDC37 (cell division cycle 37, HSP90 cochaperone)
- NFKBIA (NFKB inhibitor alpha)
- RSL1D1 (ribosomal L1 domain containing 1)
- RPS24 (ribosomal protein S24)
- PEBP1 (phosphatidylethanolamine binding protein 1)
- TUBB4A (tubulin beta 4A class IVa)
- RPL10 (ribosomal protein L10)
- EXOSC10 (exosome component 10)
- MAP2K4 (mitogen-activated protein kinase kinase 4)
- RPL4 (ribosomal protein L4)
- DNAJA1 (DnaJ heat shock protein family (Hsp40) member A1)
- NFKB2 (nuclear factor kappa B subunit 2)
- RPS8 (ribosomal protein S8)
- BRCA1 (BRCA1 DNA repair associated)
- RPS11 (ribosomal protein S11)
- RPS15A (ribosomal protein S15a)
- RPL14 (ribosomal protein L14)
- RPS10 (ribosomal protein S10)
- RPS13 (ribosomal protein S13)
- RPL23 (ribosomal protein L23)
- RPL10A (ribosomal protein L10a)
- TRAF6 (TNF receptor associated factor 6)
- BAG2 (BAG cochaperone 2)
- QARS1 (glutaminyl-tRNA synthetase 1)
- HSP90AA1 (heat shock protein 90 alpha family class A member 1)
- ARRB2 (arrestin beta 2)
- DDX5 (DEAD-box helicase 5)
- BYSL (bystin like)
- GRB10 (growth factor receptor bound protein 10)
- TANK (TRAF family member associated NFKB activator)
- NUCLEOLIN (nucleolin multifunctional protein)
- HSPA9 (heat shock protein family A (Hsp70) member 9)
- RIPK1 (receptor interacting serine/threonine kinase 1)
- RPS6 (ribosomal protein S6)
- EGFR (epidermal growth factor receptor)
- GAPDH (glyceraldehyde-3-phosphate dehydrogenase)
- PELI3 (pellino E3 ubiquitin protein ligase family member 3)
- CASP10 (caspase 10)
- TBK1 (TANK binding kinase 1)
- TRAF5 (TNF receptor associated factor 5)
- NAV1 (neuron navigator 1)
- DDX3X (DEAD-box helicase 3 X-linked)
- MAP3K7 (mitogen-activated protein kinase kinase kinase 7)
- RPL3 (ribosomal protein L3)
- NPM1 (nucleophosmin 1)
- RPL5 (ribosomal protein L5)
- MAPK3 (mitogen-activated protein kinase 3)
- RPS3 (ribosomal protein S3)
- MAP3K8 (mitogen-activated protein kinase kinase kinase 8)
- RPL24 (ribosomal protein L24)
- RARS1 (arginyl-tRNA synthetase 1)
- RPL13 (ribosomal protein L13)
- HNRNPU (heterogeneous nuclear ribonucleoprotein U)
- CHUK (component of inhibitor of nuclear factor kappa B kinase complex)
- TUBA3C (tubulin alpha 3c)
- STUB1 (STIP1 homology and U-box containing protein 1)
